# PMC3500769-srep00875-s3.xls-GATA3-Time 4 GATA3

Organism: Homo sapiens
Source: Enrichr library Rummagene transcription factors
Set type: gene sets mined from supplementary tables of open-access papers
Resource: https://rummagene.com/

Genes (336):
RBM14-RBM4, PREX1, ESRRG, OLFML3, TUBD1, LRRC4C, KIAA0586, SNAPC1, LRRC42, OTOR, CFL2, RTN1, ARHGAP28, CDH22, SERINC2, WIF1, ACER3, FAR1, PCDH15, DIO2, TSHB, TIPE2, S100A10, RGS2, DGCR6L,
CA5A, KRT36, SKA2, GNB5, ANKRD11, CSDE1, SPRYD3, RTEL1, EFCAB3, CTSZ, RIPOR3, NHLH2, WDR74, ESD, FLRT2, RAB21, CERS2, DMXL2, AMPD1, RAB6A, MRC1, ADAMTS20, FOXA1, CRNKL1, HOXB3,
SIKE1, DCLRE1B, BCAS3, YES1, PRKCB, PMEPA1, HMCN1, SUCO, AKAP6, HIVEP3, TBX4, B3GALT2, MYO5C, BTBD7, KIAA0513, RALGAPA2, VANGL1, XPR1, XRN2, ATOSA, SYT6, PRKCH, PAPPA2, ZBTB41, PCNX4,
FAM20B, LYSMD2, MDGA2, CSRP1, TEX14, DOK5, CD5L, BRIP1, KRT78, SLC25A44, GSTZ1, MED13, FEZ1, BDNF, POLR3C, RSBN1, MAP6, PTPN22, NRAS, FANCA, DEXI, ATP9A, GLDN, PRIMA1, NARS2,
KIAA0040, INTS2, PCK1, FANK1, UVRAG, NPAS3, ZBTB1, RAD51B, VMP1, CFH, TRHDE, HYDIN, TTLL5, CPNE8, PLCG2, HFM1, SLC22A15, RAD51C, FSCB, DTWD1, USP32, PFDN4, DHX40, SV2B, CALML3,
VAPB, PRPF18, TBX2, BAZ1A, JPT1, REG4, LAMC1, CHD6, ADAM20, UBASH3A, RGL1, AP4E1, ERGIC3, HAO1, USP14, SLC24A4, CD2, HTR2A, PPM1D, HOXC13, ZFHX3, CTCFL, LHX9, AGBL4, MAPK6,
MIMS2, PPM1E, KCTD14, PCBP3, RAB6D, PAPLN, USP10, TPT1P8, PDHX, PPFIA2, STYX, PDE4DIP, VAC14, AP4B1, ERI3, PECAM1, TEX2, ZFP64, FLG2, LRRC74A, ZMYND8, RPS6KB1, CYP24A1, GPHN, MFAP4,
CCDC198, MAN1A2, KRT27, ZNF217, TRIM33, ATP1A1, CDC27, PTPN1, SPATA7, MAB21L3, TPT1, SPPL2A, ECM1, PTPRM, ID1, DUSP23, SPRYD4, FIBIN, GCSH, SULF2, ASH1L, KCTD3, TSPAN2, NAV3, APP,
TIPE3, BMP7, SEC22B, SYCP1, NELL2, PLAAT5, SPCS2, TBK1, ZHX3, DGCR6, TRIM37, WDR20, GJA5, MRPL48, TOP1, BCL9, APPBP2, ARFGEF2, PHACTR3, MC3R, MYLK2, RAB6C, PARVA, RAB22A, NTNG1,
MAPKAPK2, NAP1L1, ENSA, S100A11, KCND3, ATP8B4, TCHHL1, HIPK1, TPX2, ZNF880, DCLRE1A, CD160, STX16, TEAD1, BCAS2, SSTR1, PLA2G4A, RBM14, DTD1, LDLRAD2, CDH13, NRXN3, WWOX, KIF16B, GABPB2,
NPEPL1, SLC25A24, CDYL2, SLIRP, NLE1, WDR72, ONECUT1, NOTCH2, MPPED2, MAF, GNAS, CA4, PSMB4, ARHGAP5, SYT1, EDN3, CHEK2, BATF, NGF, CDH4, EEIG2, PRPF40B, CASQ2, BCL2L15, CEP128,
SOAT2, RGS6, CACNA1E, COA4, USH1C, CR2, POLR3GL, EHF, SETD3, CA14, ZBP1, ARL4D, PTPRT, BCAS1, DHX32, FAM163A, CHCT1, EMSY, FOXA2, DENND2C, MIPOL1, KCNK2, GPR25, SERP2, SLC27A2,
SNX5, FUT8, LEMD1, MAGI3, COG3, EYA2, OR10T2, RGS7, MCL1, TSHZ2, NCOA3, TSKU, DPF3, HEATR6, RPS6KL1, FOXL1, WDR89, USP6, DEFB123, SCYL2, PARD6B, USP15, SPO11, SOX6, VAV3,
TTC6, MTIF3, VPS45, MYO5A, WDR25, FBXO33, DSCAM, PRMT6, PDE3A, PICALM, ARPP19

Study: PMC3500769
